# abnormal nasal septum cartilage morphology

Organism: Mus musculus
Source: Mouse Genome Informatics, Mammalian Phenotype annotations of single-gene genotypes

any structural anomaly of the hyaline cartilage of the nasal septum that is somewhat quadrilateral in shape, thicker at its margins than at its center, and completes the separation between the nasal cavities

Genes whose perturbation gives this phenotype (3):
- Bmp7 (bone morphogenetic protein 7): Bmp7<tm1.2Dgra>/Bmp7<tm1.2Dgra> PMID:19127565
- Fgfr2 (fibroblast growth factor receptor 2): Fgfr2<m1Sgg>/Fgfr2<m1Sgg> PMID:20503384; Fgfr2<m1Sgg>/Fgfr2<+> PMID:20503384
- Tmem107 (transmembrane protein 107): Tmem107<tm1Lex>/Tmem107<tm1Lex> PMID:28954202

Further genes annotated to more specific terms (1):
Cdon

Identifier: MP:0030200
Synonyms: abnormal quadrangular cartilage morphology; abnormal septal nasal cartilage morphology
Parent terms: is a abnormal nasal septum morphology; is a abnormal nasal cartilage morphology
Child terms with annotated genes: absent nasal septum cartilage (1); nasal septum cartilage hypoplasia (1)
